Compound: DNDI1417607
Species: Homo sapiens
Database: DGIdb

Targets (5):
- HIF1A (hypoxia inducible factor 1 subunit alpha): DTC
- MAPT (microtubule associated protein tau): DTC
- GMNN (geminin DNA replication inhibitor): DTC
- IDH1 (isocitrate dehydrogenase (NADP(+)) 1): DTC
- HTT (huntingtin): DTC
